# PD242764

Organism: Homo sapiens
Source: Probes & Drugs

Targets (4):
- MMP1 (matrix metallopeptidase 1): biochemical pActivity 4.51
- MMP12 (matrix metallopeptidase 12): biochemical pActivity 4.17
- MMP2 (matrix metallopeptidase 2): biochemical pActivity 4.17
- MMP9 (matrix metallopeptidase 9): biochemical pActivity 4.17
